Organism: Homo sapiens
Source: Harmonizome dataset HMDB Metabolites of Enzymes
Set type: metabolite
Association: protein-metabolite associations by manual literature curation
Measurement: association by literature curation

Genes (34):
APOA1, APOA4, APOA5, APOB, APOC3, APOE, CD36, CEL, CES1, CETP, CPT1A, CPT1B, CPT2, DGAT1, DGAT2, LIPA, LIPC, LIPE, LIPF, LIPG, LPL, MGLL, MOGAT1, MOGAT2, MOGAT3,
MTTP, P4HB, PLB1, PNLIP, PNLIPRP1, PNLIPRP2, PNPLA3, PNPLA4, SLC27A1

Gene list: TG(18:3(9Z,12Z,15Z)/20:2n6/18:4(6Z,9Z,12Z,15Z))
Link: http://www.hmdb.ca/metabolites/HMDB55268
